# SIX2 (SIX homeobox 2) (part 1 of 2)

Organism: Homo sapiens
Source: UniBind robust binding sites
Method: ChIP-seq peaks with a well-placed motif match, within 1000 bases of a transcription start site; from most of the collection's experiments

Genes with a site, most supported first (4126):
MMP23B, MIR4251, AL805961.1, ICMT-DT, ESPN, AL031848.1, PLEKHG5, ENSG00000228750, Y_RNA, AL034417.4, TMEM274P, MTHFR, CLCN6, VPS13D, PDPN, PRDM2, KAZN, SZRD1, AL137798.1, BX284668.6, ENSG00000290122, ENSG00000225387, CDA, ECE1, ENSG00000279625,
GALE, ENSG00000215905, RPL26P8, ENSG00000223624, TRIM63, C1orf232, ZNF593, CRYBG2, ENSG00000270605, MED18, PHACTR4, RNU6ATAC27P, SNHG12, SNORA16A, YTHDF2, SRSF4, AC092265.1, AL451070.1, SERINC2, AL354919.1, ENSG00000290045, SYNC, ENSG00000278966, ENSG00000279179, TRIM62,
AL513327.3, MRPS15, CSF3R, AL353604.1, UTP11, RNA5SP44, PABPC4, AL035404.2, LOC130932201, COL9A2, NFYC, LOC100418723, ENSG00000237090, ENSG00000288955, ATP6V0CP4, CFAP144, ST3GAL3, ENSG00000236200, ARTN, PLK3, MAST2, CYP4A11, FOXD2, AC099788.1, ELAVL4,
ELAVL4-AS1, EPS15, NRDC, PDCL3P6, CC2D1B, AL513218.2, GLIS1, IFT25, LRRC42, ENSG00000237453, PCSK9, LINC01755, LINC01767, HSD52, AL162400.1, RAVER2, LOC124900434, IL23R, GADD45A, ELOCP18, DEPDC1, DEPDC1-AS1, ZRANB2-DT, ENSG00000224493, AK5,
DNAJB4, AC103591.3, IFI44L, ADGRL2, SAMD13, COL24A1, SH3GLB1, CLCA4-AS1, AL121989.1, LMO4, PKN2-AS1, GBP1, TLCD4, TLCD4-RWDD3, PALMD, FRRS1, AGL, AL589990.1, LOC124900440, OLFM3, COL11A1, ENSG00000233047, AHCYL1, AL160006.1, RAP1A,
CTTNBP2NL, AP4B1, AMPD1, ENSG00000233730, MAB21L3, ATP1A1, CD58, WDR3, SEC22B, ENSG00000244619, HJV, PRKAB2, ENSG00000180867, AC242426.2, RPL7AP15, CHD1L, RNVU1-22, RNVU1-21, MIR5087, RNVU1-2, MIR6077, C1orf54, CTXND2, RFX5, RFX5-AS1,
S100A11, KPRP, LCE1E, ENSG00000289062, S100A2, S100A1, S100A13, MIR8083, SLC39A1, CREB3L4, AL358472.3, LMNA, MEX3A, TTC24, AL590666.4, CRABP2, MIR765, AL138899.1, IGSF9, KCNJ10, ATP1A2, DCAF8, DCAF8-DT, DEDD, ADAMTS4,
NDUFS2, NOS1AP, RGS5, PBX1-AS1, LOC107985451, RNU6-755P, MIR921, MPC2, DCAF6, ENSG00000224896, FMO6P, MYOCOS, RABGAP1L, ENSG00000224968, TOR3A, KIAA1614, AL078645.1, RNU7-13P, ENSG00000233583, ENSG00000223847, GLRX2, B3GALT2, LINC01031, AC097065.2, TMEM9,
AC092800.1, LMOD1, RNPEP, ELF3, ENSG00000234678, AL691482.3, LGR6, MYOG, LINC01353, LOC105371689, PLEKHA6, CNTN2, CDK18, ELK4, ENSG00000285417, EIF2D, IL10, IL19, ENSG00000226945, AL606753.2, TRAF5, AL356310.1, AC096637.1, VASH2, KRT18P12,
PTPN14, ENSG00000223869, ENSG00000287008, KCTD3, ESRRG, ENSG00000286775, TGFB2-OT1, LINC02869, SNX2P1, ENSG00000231529, DUSP10, QRSL1P2, CNIH3, CNIH3-AS2, LOC102723834, AC099066.1, EPHX1, H3-3A, STUM, ENSG00000288862, AL353052.2, KCNK1, ENSG00000289305, LINC01132, ENSG00000289377,
LNCATV, AL732292.2, MIR4753, NID1, RNU5F-8P, FH, PLD5, ENSG00000270859, KIF26B-AS1, AL591848.3, ENSG00000227953, ZNF670-ZNF695, ZNF670, ZNF496, ZNF496-DT, ENSG00000289728, NLRP3, OR14A16, WDR37, IDI1, AL441943.2, LINC00703, UCN3, LINC00707, ENSG00000285988,
ENSG00000235141, RNU6-535P, ENSG00000230121, ENSG00000279575, CELF2-AS2, ENSG00000280086, USP6NL, ENSG00000234175, AL139405.1, FAM107B, DCLRE1C, NMT2, MALRD1, PLXDC2, LOC124902388, MLLT10, SKIDA1, BMI1, PIP4K2A, KIAA1217, ENSG00000277563, MKX, MIR938, SVIL, RNU6-908P,
MAP3K8, AL359532.1, LOC124906892, EPC1, PARD3, CUL2, CREM, CCNY, ZNF25, CXCL12, RASSF4, TMEM72-AS1, AL353801.3, FRMPD2, ENSG00000231906, C10orf71, ENSG00000236208, PRKG1, LOC124900300, CISD1, AC026391.1, CCDC6, ANK3, AL592430.2, ENSG00000289834,
ARID5B, RTKN2, ZNF365, ENSG00000285837, JMJD1C, REEP3, RNU6-1250P, MYPN, COL13A1, LRRC20, SGPL1, ENSG00000289738, AC073176.2, ENSG00000289592, SPOCK2, AC016394.2, MSS51, KAT6B, ZNF503-AS1, ENSG00000272692, ENSG00000279814, AL589863.2, RNA5SP321, RPS24, AC010163.1,
AC012560.1, ZMIZ1, ZCCHC24, PRXL2A, ENSG00000279910, LOC124902473, RPL7AP8, LDB3, FAS, AL157394.3, IFIT3, IFIT1B, ENSG00000280560, ANKRD1, PCGF5, PPP1R3C, CPEB3, IDE, ENSG00000274691, BLNK, OPALIN, TM9SF3, MARVELD1, CRTAC1, SFXN3,
PDZD7, KAZALD1, KAZALD1-DT, LINC02681, BTRC, FGF8, ACTR1A, ENSG00000228657, TRIM8, ENSG00000166272, NT5C2, NEURL1, ENSG00000289972, STN1, ITPRIP, MXI1, AL360182.2, RNU7-165P, ENSG00000229668, ABLIM1, LOC107984273, ENSG00000205433, RAB11FIP2, CASC2, RN7SL749P,
MIR4681, RGS10, BAG3, RPL21P16, FGFR2, DMBT1L1, LINC02641, AL731577.1, CTBP2, C10orf90, DOCK1, FOXI2, ENSG00000279725, AL355537.1, AL355531.1, LRRC27, ENSG00000226900, IFITM2, ENSG00000288681, IFITM1, IFITM3, IGF2, AC132217.2, OSBPL5, ZNF195,
ART5, CHRNA10, OR52K2, MMP26, ENSG00000290648, OR51T1, OR56B1, CCKBR, LOC644169, AC027804.1, CYB5R2, LMO1, C11orf16, SBF2, AMPD3, RNF141, IRAG1-AS1, AC013762.1, NUCB2, OTOG, TSG101, ENSG00000289499, NAV2, GAS2, LUZP2,
ENSG00000254456, ANO3, ENSG00000254819, MUC15, FIBIN, BDNF, AL035078.3, RCN1, DEPDC7, TCP11L1, HIPK3, CD59, ENSG00000284969, PAMR1, ENSG00000241228, RAG1, TRAF6, ENSG00000280331, HNRNPKP3, MIR670, HSD17B12, ENSG00000255267, AC018716.2, SLC35C1, MAPK8IP1,
AC090589.2, MADD, MADD-AS1, FNBP4, PTPRJ, ENSG00000254879, CNOT12, AP000781.1, SLC43A1, SMTNL1, MIR130AHG, ENSG00000255299, ENSG00000255265, ENSG00000254952, MS4A8, TMEM216, AP003559.1, FADS2, BEST1, EEF1G, ENSG00000289562, ZBTB3, RCOR2, PYGM, GPHA2,
SNX15, SLC25A45, BANF1, EIF1AD, PACS1, RAB1B, SLC29A2, Metazoa_SRP, ZDHHC24, ACTN3, SPTBN2, PC, RHOD, CABP2, AP001271.1, AP002761.2, ARHGEF17, ARHGEF17-AS1, RAB6A, AP002770.1, PAAF1, COA4, ARRB1, GDPD5, WNT11,
AP003119.3, AP003680.1, NDUFC2, NDUFC2-KCTD14, TMEM126A, CCDC89, ENSG00000197692, ENSG00000279056, SLC36A4, ENSG00000245552, MTMR2, CCDC82, JRKL, YAP1, DDI1, CASP4, LOC124902744, CWF19L2, POGLUT3, ZC3H12C, RDX, ARHGAP20, POU2AF1, ENSG00000255093, CRYAB,
C11orf52, USP28, HTR3A, AP002755.1, NNMT, RBM7, C11orf71, ENSG00000255663, AP003174.1, ENSG00000236437, FXYD6, TMPRSS4, MPZL2, ENSG00000280032, HINFP, NLRX1, MIR100HG, RNU4-23P, GRAMD1B, NRGN, LOC101929538, ADAMTS15, ENSG00000254842, ENSG00000279046, ENSG00000285735,
SLC6A13, NINJ2, WNK1, ENSG00000256837, NRIP2, TEX52, RHNO1, FGF23, FGF6, AC005906.2, AC007848.2, ANO2, CD9, ENSG00000276718, ING4, AC125494.1, MLF2, PTMS, GPR162, LRRC23, ATN1, AC018653.3, SLC2A3, NECAP1, ENSG00000255958,
ENSG00000256155, ETV6, DUSP16, APOLD1, ATF7IP, ENSG00000214772, WBP11, C12orf60, ENSG00000255727, MGST1, AC092110.1, LDHB, ENSG00000285854, ABCC9, ITPR2, AC092747.1, KLHL42, MANSC4, TMTC1, LINC00941, LINC02387, RPLP2P4, AC087311.2, ALG10, ALG10B,
AC087897.2, PRICKLE1, TWF1, SLC38A1, LOC124902923, COL2A1, ENSG00000269514, ZNF641, AC090115.1, CACNB3, DNAJC22, TMBIM6, FAIM2, LIMA1, LARP4, ACVRL1, KRT8, TNS2, TNS2-AS1, SLC61A1, AAAS, ATP5MC2, AC076968.1, HOXC6, MIR3198-2,
SCAT2, NFE2, RAB5B, RPS26, AC034102.3, ERBB3, STAC3, INHBE, CTDSP2, AVPR1A, RXYLT1, RASSF3, RASSF3-AS1, MSRB3, HMGA2-AS1, CAND1, DYRK2, PTPRR, TSPAN8, KCNC2, AC078820.1, ENSG00000198923, PHLDA1, ENSG00000257839, CSRP2,
AC128707.1, SYT1, MYF6, AC024909.1, DUSP6, ENSG00000286021, DCN, ENSG00000257345, LINC02412, CRADD, ENSG00000236349, TMCC3, ENSG00000289510, SNRPF, SNRPF-DT, ELK3, ENSG00000257169, AC007656.4, ENSG00000251844, MIR4495, RNU4-41P, SLC9A7P1, RPL9P24, AC012555.2, TTC41P,
GLT8D2, NFYB, ENSG00000279176, NUAK1, ENSG00000277715, RFX4, AC079385.2, AC008119.1, SSH1, DAO, ACACB, KCTD10, MVK, MMAB, AC084876.1, SLC8B1, LINC01234, AC079384.2, LINC00173, AC125603.1, HRK, TESC, ENSG00000258285, VSIG10, ENSG00000256311,
SRSF9, COQ5, AC069234.1, ANAPC5, HPD, CLIP1, ZCCHC8, AC127002.2, HIP1R, KMT5A, SNRNP35, AC068790.9, DHX37, ENSG00000279233, AC108704.1, AC130404.1, AC055717.2, ENSG00000279193, RIMBP2, ENSG00000279650, ENSG00000279976, AC148476.1, ENSG00000280311, ZNF140, MIR4499,
ENSG00000226507, LOC124903135, TNFRSF19, SPATA13, ENSG00000273167, ENSG00000231417, AL353648.1, TEX26, TEX26-AS1, ANKRD26P4, FRY, ENSG00000226968, ENSG00000234535, AL139383.1, RFC3, LOC124900343, LINC00445, RFXAP, SMAD9, RN7SL597P, ENSG00000271216, ENSG00000229928, ENSG00000289852, ENSG00000277831, TSC22D1,
ENSG00000225727, TPT1, ENSG00000170919, AL138963.4, ENSG00000235366, SIAH3, RNU2-6P, LINC01198, AL359880.1, LINC00562, LPAR6, AL157813.1, ENSG00000287599, DLEU2, AL137060.3, AL158195.1, PCDH9, KLF12, ENSG00000289644, ENSG00000224933, SPRY2, RNU6-67P, MTND4P1, SLITRK6, GPR180,
CLDN10, OXGR1, ENSG00000271625, SLC15A1, PCCA, ENSG00000274605, ENSG00000229975, MIR4705, BIVM, POGLUT2, BIVM-ERCC5, ENSG00000230156, AL163534.1, AL355974.2, ENSG00000289010, ING1, ENSG00000233644, ADPRHL1, KLHL33, CHD8, TRAV39, TRDV2, TRD-AS1, TRAJ52, TRAJ11,
TRAJ10, MMP14, ACIN1, SLC7A8, RNF212B, RNU6-1046P, HOMEZ, EFS, ENSG00000259334, DCAF11, NRL, LINC03199, SPTSSA, BRMS1L, AL162311.3, ENSG00000258690, MIPOL1, LRFN5, ENSG00000258894, ENSG00000258998, LINC02303, RNA5SP384, ENSG00000214900, CDKL1, AL359397.1,
FRMD6, ENSG00000258537, RNA5SP385, NID2, ATG14, LOC102723670, NAA30, ENSG00000259039, TIMM9, KIAA0586, DACT1, LRRC9, AL133299.1, PCNX4, PCNX4-DT, SIX4, ENSG00000288928, HIF1A-AS3, RHOJ, ESR2, AL161756.1, MTHFD1, ENSG00000234911, AL122035.2, ENSG00000289290,
PLEKHG3, SPTB, FNTB, ATP6V1D, EIF2S1, ARG2, ENSG00000287385, LOC107984709, ACTN1, ACTN1-DT, DCAF5, ENSG00000258957, PLEKHD1, AL157996.2, CCDC177, AL133445.2, SMOC1, TTC9, TTC9-DT, ENSG00000259115, MAP3K9-DT, SIPA1L1-AS1, LIN52, PGF, ENSG00000289918,
TGFB3, AF111169.2, AC007686.4, LINC02289, ENSG00000258829, GTF2A1, GTF2A1-AS1, AL359238.1, FOXN3-AS2, FOXN3, AL137230.1, AL512791.1, LINC00642, LINC02317, TTC7B-AS2, CCDC88C, ATXN3, AL390254.1, BDKRB2, ENSG00000258691, CCDC85C, AL160313.1, ENSG00000258982, WDR25, MEG3,
AL355836.2, DIO3, DIO3OS, MIR1247, ENSG00000258404, EXOC3L4, AL049840.3, AL049840.5, CRIP2, TEDC1, AC100836.1, ENSG00000286884, FMN1, ENSG00000215296, CHRM5, SLC12A6, LINC01852, TSLIG3B, ENSG00000175779, THBS1, GCHFR, RPAP1, MAPKBP1, EHD4, PLA2G4E,
ZNF106, SNAP23, CTDSPL2, ENSG00000259595, DUOX1, AC051619.6, AFG2B, AC012405.1, SEMA6D, AC022467.1, SHC4, GALK2, COPS2, ENSG00000259467, GABPB1-IT1, GABPB1, ENSG00000244879, SPPL2A, MYO5A, ATOSA, ENSG00000287500, NEDD4, AC068726.1, LINC03065, ENSG00000289948,
LIPC, RNU6-212P, ENSG00000259750, RPL7AP75, FOXB1, ENSG00000289162, ENSG00000259591, AC012404.2, C2CD4A, SPG21, AC013553.4, CILP, RNU5B-1, RAB11A, SMAD6, SMAD3, ENSG00000260657, AC027088.5, UACA, LRRC49, LARP6, THSD4, ENSG00000260173, PKM, NPTN-IT1,
STRA6, CSPG4, MIR3713, ENSG00000278991, LOC105370906, LINGO1-AS1, AP3B2, SNHG21, AC105339.6, FSD2, SH3GL3, ENSG00000259270, AC013565.3, MIR3174, MAN2A2, AC091544.4, FAM174B, RGMA, AC108457.1, LETR1, AC012409.1, NR2F2, LOC105371006, ENSG00000259664, ENSG00000251209,
LOC124903585, ARRDC4, FAM169BP, MIR4714, ENSG00000287191, LUNAR1, ENSG00000259257, LYSMD4, ENSG00000259430, AC015712.7, FAM234A, WFIKKN1, AC009041.3, ENSG00000260403, UBE2I-AS1, ENSG00000280231, RAB26, BRICD5, CLDN9, ZSCAN10, ZNF263, NUDT16L1, ENSG00000280000, RBFOX1, AC005774.2,
AC131649.1, AC027277.2, RMI2, PRM3, LOC124900380, AC009121.4, MRTFB, RPS15A, THUMPD1, ACSM3, AC005632.3, AC009019.2, ENSG00000279554, LINC02195, TPRKBP2, SBK1, SULT1A2, ATP2A1, ATP2A1-AS1, FBRS, SRCAP, SRCAP-AS1, CTF1, PRSS8, ENSG00000287469,
ZNF423, CNEP1R1, ENSG00000261092, LOC105371256, ENSG00000260057, ENSG00000279741, ENSG00000280392, AC007496.1, ENSG00000228695, CES1P1, ENSG00000261439, RSPRY1, PSME3IP1, AC018552.2, KIFC3, LOC388282, GOT2, ENSG00000245768, ENSG00000260668, ENSG00000260650, THAP11, PSKH1, MTSS2, ENSG00000279123, CMTR2,
LOC102723786, LOC105371335, CHST4, ZNF821, AC009127.1, IST1, ENSG00000263311, AC087565.2, PSMD7-DT, GLG1, VAT1L, WWOX, AC027279.1, AC092376.3, PKD1L2, BCO1, CMIP, ENSG00000197943, SDR42E1, RN7SKP190, LOC101928417, SLC38A8, ENSG00000261471, GSE1, AC092723.5,
AC092723.3, ZNF469, ZFPM1, ZFPM1-AS1, ENSG00000263017, CRK, ENSG00000278941, AC006435.1, RAP1GAP2, ENSG00000261863, VMO1, ENSG00000280254, ZNF594, ZNF594-DT, SMIM48, CLEC10A, SLC2A4, WRAP53, TP53, NAA38, ENSG00000288993, LINC00324, NDEL1, DHRS7C, GAS7,
AC005323.2, MYHAS, RNU11-2P, LINC00670, MYOCD, AC005703.2, PEMT, ENSG00000273948, ENSG00000274836, RAI1-AS1, MFAP4, LOC105371574, ALDH3A1, SPAG5, RAB34, ERAL1, FAM222B, PHF12, AC104564.4, CORO6, RNU6-920P, AC023389.1, AC127024.2, RAB11FIP4, RHOT1,
LNCMB1, RHBDL3, AC024614.2, AC004147.3, SLFN5, AC022916.1, ENSG00000289211, AC022706.1, PEX12, RNU6-233P, ORMDL3, PSMD3, ENSG00000279199, RARA, ENSG00000287644, RARA-AS1, ENSG00000279806, ENSG00000279775, KRT35, KRT19, P3H4, FKBP10, ZNF385C, KCNH4, MIR548AT,
AC107993.1, RND2, ETV4, MEOX1, ENSG00000267166, AC007993.2, ENSG00000288877, FZD2, AC015936.2, MAP3K14, ENSG00000289730, HOXB3, HOXB-AS3, HOXB9, UBE2Z, ENSG00000248278, RNU6-826P, NGFR, ENSG00000279036, ENSG00000250282, PPP1R9B, AC015909.4, EPN3, ABCC3, WFIKKN2,
TOB1, TMEM100, ANKFN1, ENSG00000279281, MSI2, MSI2-AS1, CUEDC1, AC015813.4, ENSG00000290039, BCAS3, METTL2A, TANC2, ENSG00000271749, CYB561, STRADA, SMARCD2, SMURF2, AXIN2, AC006947.1, HELZ, SLC16A6, ARSG, PRKAR1A, LINC01482, KCNJ16,
ENSG00000289371, ENSG00000228639, LINC01152, ENSG00000288605, ENSG00000227036, SDK2, TTYH2, MGC16275, RNA5SP448, RAB37, AC011933.4, SMIM5, H3-3B, UNK, MIR4738, RNF157, ENSG00000274051, SEPTIN9, MIR4316, AC111170.1, AC021683.5, TNRC6C, LINC01993, TIMP2, CBX2,
EIF4A3, ENSG00000279259, AC127496.4, ENSG00000279187, TMEM105, AC110285.5, FSCN2, NPLOC4, TSPAN10, SLC16A3, ZNF750, MYL12A, AP005329.3, TGIF1, DLGAP1, DLGAP1-AS3, LOC121725015, TMEM200C, AP001021.3, ARHGAP28, ENSG00000266441, SCML2P1, ENSG00000266149, AP005432.1, AP005209.2,
GNAL, AP005137.2, MPPE1, AP001269.4, CEP192, ENSG00000266969, AP005131.4, AP005131.2, LOC124900410, GREB1L-AS1, AC090912.3, CABLES1, NPC1, AC121320.1, AC007996.1, AQP4, AQP4-AS1, RNF125, ENSG00000263917, GAREM1, LOC112268208, DTNA, AC007998.4, KC6, ENSG00000280365,
MIR4319, SLC14A2, SLC14A1, ENSG00000288545, SIGLEC15, PIAS2, KATNAL2, ENSG00000279366, ENSG00000278891, CTIF, ENSG00000279629, SMAD7, LINC02837, CXXC1, MRO, RAB27B, AC007673.1, NEDD4L, RNU6-219P, LOC124900406, ZNF532, LMAN1, PMAIP1, MC4R, ENSG00000288828,
ENSG00000265352, AC079070.1, CYB5A, AC009704.2, ZNF407, AC015819.2, TSHZ1, AC116003.3, ZNF516-DT, ENSG00000266256, AC093330.3, TXNL4A, AC005330.1, AC006538.3, SLC39A3, ENSG00000267001, ZNF77, GIPC3, TJP3, MATK, ENSG00000266989, ANKRD24, MPND, MIR4746, MIR7-3HG,
MIR7-3, UHRF1, ENSG00000289543, ENSG00000280394, DNM2, MIR638, TMED1, CARM1, CCDC159, ZNF491, ZNF433-AS1, ZNF442, DHPS, ENSG00000285589, AC018761.1, PRDX2, THSD8, CALR, MIR6515, RAD23A, ENSG00000279044, NACC1, ENSG00000290070, AC008737.3, PLVAP,
BST2, BISPR, ENSG00000273654, UBA52, HOMER3, ENSG00000269019, ENSG00000279039, ZNF738, ENSG00000279425, LINC00662, LINC02987, AC020905.1, AC093074.1, AC005616.1, LINC00906, ENSG00000266910, ENSG00000267692, LINC01837, CEP89, FAAP24, RN7SL150P, ENSG00000270849, SCN1B, LOC124904701, ENSG00000221857,
FXYD1, ENSG00000279619, COX6B1, NFKBID, SYNE4, ZNF790, ZFP30, ACTN4, FBXO17, LGALS13, LGALS17A, LGALS14, AC005393.1, ZNF546, AKT2, CCDC97, LOC105372401, PAFAH1B3, ZNF575, PVR, CEACAM16-AS1, AC092306.1, ENSG00000267395, IGFL4, CCDC8,
SLC1A5, AC008622.2, COX6CP7, FCGRT, MED25, PTOV1, PTOV1-AS1, LOC124904802, MYBPC2, SMIM47, C19orf48P, KLK8, SIGLECL1, LIM2, ZNF175, ENSG00000289967, SIGLEC5, PPP2R1A, ZNF331, MYADM, PRKCG, TMEM190, SBK2, ZSCAN5A, ZSCAN5A-AS1,
AC006116.9, ZNF542P, ZNF549, TMEM18-DT, AC114808.1, AC144450.1, LOC105373390, AC011995.1, COLEC11, LOC112268411, ENSG00000242136, ITGB1BP1, CPSF3, TAF1B, AC104794.2, SLC66A3, LOC105373429, LPIN1, LOC105373436, AC068286.2, MYCNUT, AC104623.1, LINC01376, OSR1, ENSG00000224361,
RAB10, TRIM54, BABAM2, RBKS, RNA5SP89, PPP1CB, CLIP4, AC105398.1, AC009305.1, GALNT14, YIPF4, RASGRP3, FEZ2, RMDN2, ENSG00000235848, ATL2, MAP4K3-DT, ENSG00000227028, AC013480.1, COX7A2L, MTA3, KCNG3, LOC107985876, SIX2, AC009236.1,
AC093732.1, AC073283.2, FBXO11, LOC100506235, GTF2A1L, AC009975.2, LOC101927089, MIR4431, ENSG00000235937, ACYP2, ENSG00000228108, RNU6-634P, PPP4R3B-DT, PPP4R3B, PNPT1, REL, REL-DT, ENSG00000228872, UGP2, ENSG00000226756, SLC1A4, LOC105369167, AC118345.1, MEIS1-AS2, ENSG00000232046,
AC023115.1, BMP10, ANTXR1, VAX2, ENSG00000277764, DYSF, ENSG00000289327, ENSG00000271536, LBX2-AS1, AC005041.3, DOK1, EVA1A, LRRTM4-AS1, CTNNA2, TCF7L1, VAMP5, KCNIP3, TMEM127, NEURL3, LOC105373496, SEMA4C, MAP4K4, IL1R1-AS1, SLC67A2, TMEM182,
ENSG00000256637, LINC01159, MRPS9-AS1, ECRG4, AC005040.2, SULT1C2, SULT1C4, RANBP2, BCL2L11, RN7SL297P, ENSG00000224967, ENSG00000226856, TMEM37, NIFK-AS1, CLASP1, ENSG00000270815, ENSG00000235491, TEX51, AC010976.1, LIMS2, AMMECR1L, FAM168B, ENSG00000228721, NCKAP5-AS2, ENSG00000232474,
MGAT5, CXCR4, ENSG00000289974, AC078851.1, RNU7-2P, AC105402.4, RND3, RBM43, NEB, CACNB4, RPRM, GPD2, AC096589.1, GALNT5, ACVR1, AC091488.1, RBMS1, TANK, SLC4A10, AC062022.2, FIGN, CSRNP3, TTC21B, STK39, KLHL41,
METTL5, ENSG00000213981, LINC01305, CHRNA1, AC010894.3, LNPK, HOXD9, HOXD3, ENSG00000279160, MTX2, NFE2L2, MIR6512, LOC124906145, PDE11A, RNU5E-9P, OSBPL6, TTN, AC093911.1, ZNF385B, FRZB, NUP35, CALCRL, MSTN, MFSD6, NAB1,
AC006460.2, NABP1, ENSG00000288900, ENSG00000233766, LINC01821, ANKRD44, ANKRD44-AS1, SPATS2L, NIF3L1, PPIL3, AC069148.1, FZD7, KIAA2012, CARF, WDR12, CTLA4, PARD3B, NRP2, CMKLR2, KLF7, AC007879.2, CRYGEP, MYL1, ENSG00000234281, RNA5SP119,
ATIC, LINC00607, IGFBP5, ENSG00000233143, LOC100533848, TNS1-AS1, GPBAR1, PNKD, CYP27A1, LOC124906119, TUBA4A, TUBA4B, SPEG, RPL23P4, AC093083.1, AC093843.1, AC011233.2, MFF, MFF-DT, LINC01807, TRIP12, FBXO36, ITM2C, CHRND, CHRNG,
EFHD1, PPFIA1P1, AC097713.3, AC064874.1, GBX2-AS1, RNU1-31P, ASB18, COPS8, COPS8-DT, COL6A3, AC112721.2, ENSG00000279484, HES6, TWIST2, OTOS, AC124861.2, AC124861.1, GPC1, ANKMY1, ENSG00000219159, KIF1A, ZCCHC3, PDYN-AS1, TMC2, IDH3B,
ENSG00000228293, PANK2, RNU1-55P, LRRN4, PLCB1-IT1, LAMP5, LAMP5-AS1, SNAP25-AS1, AL135937.1, ENSG00000230990, TASP1, FLRT3, AL049794.2, AL160411.1, GZF1, CSTP2, ENTPD6, ENSG00000274414, AL121772.2, HM13-AS1, MIR3193, BCL2L1-AS1, TM9SF4, AL049539.1, POFUT1,
PLAGL2, ENSG00000286311, LOC101929698, NOL4L, EPB41L1, BLCAP, AL035251.1, ZHX3, PKIG, TOMM34, TNNC2, ACOT8, ZSWIM3, LOC100131496, SULF2, PTPN1, NFATC2, RNU7-6P, ENSG00000231703, CYP24A1, ZBP1, PMEPA1, NKILA, ZNF831, AL035250.2,
AL389889.1, PHACTR3, AL365229.1, LOC105372703, RBBP8NL, LOC105372710, FNDC11, ENSG00000235609, LOC105369292, AJ009632.2, AF130359.1, LINC01549, AP000477.2, MIR155, LINC00515, AP001442.1, CYYR1, HUNK, LINC01690, CLDN14-AS1, ENSG00000289221, ENSG00000232608, LCA5L, SH3BGR, MIR6508,
B3GALT5, B3GALT5-AS1, DSCAM-AS1, DSCAM-IT1, LINC00112, LINC00479, TMPRSS3, PDXK, CSTB, TSPEAR-AS1, COL18A1-AS2, ENSG00000288885, ADA2, CECR3, BCL2L13, LOC107985532, MIR301B, MIR130B, ENSG00000227710, ENSG00000253338, LOC124905092, AL022323.2, KIAA1671, RNA5SP495, MIAT,
ENSG00000226912, LOC105372980, ENSG00000224027, Z93930.2, ENSG00000235786, C22orf31, TBC1D10A, SEC14L6, ENSG00000225774, GAL3ST1, PLA2G3, DRG1, YWHAH-AS1, Z82198.1, ENSG00000232073, Z82244.2, MIR6819, MYH9, LOC100500719, GCAT, BAIAP2L2, TMEM184B, DDX17, JOSD1, APOBEC3H,
RPL3, SNORD43, RPS19BP1, SACK1F, TNRC6B, ENSG00000229999, MRTFA, AL035658.1, TEF, CSDC2, LOC105373044, NAGA, Z99716.2, ENSG00000226989, Z85994.1, LINC01656, FBLN1, TBC1D22A, FP325330.2, MIR6821, CRB3P1, LRRN1, LOC124906209, GRM7-AS3, MTCO1P5,
RNU6-377P, ENSG00000223398, ENSG00000238138, ENSG00000228242, SH3BP5, AC027129.1, ANKRD28, ENSG00000228956, ZNF385D, UBE2E2, UBE2E2-DT, RBMS3, RBMS3-AS3, KLHL25P1, LOC124900559, CMTM7, TRIM71, LINC01811, VILL, AC099332.1, CCK, AC018358.1, HHATL, HHATL-AS1, CCR9,
ENSG00000288703, CRIPTO, AC104304.3, TMIE, ENSG00000280173, PLXNB1, NDUFAF3, DALRD3, MIR191, INKA1, LINC03143, SEMA3B, ENSG00000232352, CISH, MAPKAPK3, ENSG00000280422, ITIH4-AS1, PRKCD, CHDH, IL17RB, CACNA2D3-AS1, DNAH12, KCTD6, AC116036.2, FAM107A,
SNRPB2P1, PTPRG, SYNPR, TAFA1, ARL6IP5, FRMD4B, FOXP1, MIR1284, AC104435.2, RNA5SP136, GXYLT2, ROBO2, RNU6-386P, AC129807.1, EPHA3, AC109129.1, ENSG00000239614, NSUN3, DHFR2, RIOX2, AC107029.2, TMEM45A, PCNP, ZBTB11, ZBTB11-AS1,
RDUR, ENSG00000288557, LINC00635, MYH15, RETNLB, MORC1, AC117430.1, CCDC80, LINC02044, ENSG00000288079, MIR8076, GRAMD1C, DRD3, ZBTB20-AS5, AC026341.1, ENSG00000288896, ENSG00000241397, ENSG00000278072, TIMMDC1, ENSG00000272662, FSTL1, RABL3, GTF2E1, PARP15, SLC49A4,
HSPBAP1, ADCY5, ENSG00000244286, ALDH1L1, AC097105.1, ATP2C1, CPNE4, ENSG00000251011, AMOTL2, EPHB1, LOC102724019, MSL2, MRAS, SPSB4, TFDP2, HLMR1, PAQR9, PAQR9-AS1, CHST2, AC131210.1, SLC9A9, WWTR1, WWTR1-AS1, PFN2, ENSG00000278234,
LINC01214, MBNL1-AS1, TMEM14EP, RAP2B, AC117394.2, ENSG00000289885, PLCH1, SLC33A1, ENSG00000284952, ENSG00000240875, LINC02029, CCNL1, VEPH1, SCHIP1, C3orf80, IL12A-AS1, ARL14, LRRC77P, ACTRT3, AC078802.1, SLC7A14-AS1, RPL22L1, NAALADL2, AC007953.1, KCNMB2,
SOX2-OT, ENSG00000276074, EPHB3, AC107294.1, MAP3K13, RPL34P10, MIR548AQ, IGF2BP2, TRA2B, NMRAL2P, ETV5, ENSG00000197099, EIF4A2, AC112907.3, MASP1, LOC101929130, AC068295.1, TPRG1, ENSG00000234076, TP63, CCDC50, UTS2B, ENSG00000223812, AC092966.1, ENSG00000223986,
ENSG00000286624, AC069421.3, LINC02028, LINC02048, TMEM44, ENSG00000229334, APOD, SPON2, AC147067.2, ZFYVE28, SH3BP2, ENSG00000280310, S100P, ENSG00000279859, TBC1D14, MIR4798, AFAP1, CPZ, AC105916.1, SLC2A9-AS1, ENSG00000287778, C1QTNF7-AS1, C1QTNF7, QDPR, CLRN2
